# HB-1 binding targets

Organism: Arabidopsis thaliana
Source: Plant Cistrome DAP-seq (O'Malley et al. 2016)
Assay: DAP-seq on native, methylated leaf genomic DNA
Peaks: 836
Target rule: peak summit from 1,000 bp upstream to 200 bp downstream of the gene start

Genes with a peak near their start (348):
ABCE1, ACS5, AGL23, AGL49, AGL72, AKR2B, ALG10, ARI14, AT1G01170, AT1G02320, AT1G04780, AT1G07650, AT1G07985, AT1G09245, AT1G10490, AT1G13410, AT1G13448, AT1G13670, AT1G14040, AT1G14960, AT1G16670, AT1G17780, AT1G21730, AT1G23720, AT1G25230,
AT1G26680, AT1G27670, AT1G30830, AT1G31163, AT1G31530, AT1G31710, AT1G33110, AT1G34046, AT1G36940, AT1G48490, AT1G49050, AT1G50750, AT1G51840, AT1G53640, AT1G55220, AT1G55230, AT1G57580, AT1G58265, AT1G61050, AT1G61670, AT1G62760, AT1G65000, AT1G66440, AT1G66920, AT1G68600,
AT1G69710, AT1G72430, AT1G72510, AT1G74940, AT1G76110, AT1G77580, AT1G78060, AT1G78070, AT1G78480, AT1G80470, AT2G01023, AT2G01480, AT2G01600, AT2G02835, AT2G02840, AT2G03010, AT2G05250, AT2G05812, AT2G05970, AT2G07687, AT2G10608, AT2G14520, AT2G18910, AT2G19050, AT2G20210,
AT2G20230, AT2G20280, AT2G21930, AT2G22060, AT2G22070, AT2G22420, AT2G24360, AT2G27390, AT2G27830, AT2G33710, AT2G37140, AT2G39040, AT2G41050, AT2G41060, AT2G41475, AT2G43018, AT2G45990, AT2G46640, AT3G01750, AT3G04140, AT3G05220, AT3G07270, AT3G08530, AT3G09320, AT3G09735,
AT3G10980, AT3G13650, AT3G16530, AT3G20030, AT3G22104, AT3G22260, AT3G22710, AT3G23270, AT3G26880, AT3G27610, AT3G28440, AT3G28690, AT3G28790, AT3G29410, AT3G43520, AT3G45800, AT3G46770, AT3G46990, AT3G49040, AT3G50290, AT3G53400, AT3G53402, AT3G55566, AT3G55573, AT3G55580,
AT3G57630, AT3G58440, AT3G58450, AT3G59680, AT3G61290, AT3G61700, AT3G62336, AT3G62499, AT3G62570, AT4G00420, AT4G02480, AT4G02715, AT4G05160, AT4G07786, AT4G08230, AT4G10160, AT4G10210, AT4G10700, AT4G10860, AT4G11745, AT4G11930, AT4G13050, AT4G14380, AT4G14746, AT4G16200,
AT4G16450, AT4G18180, AT4G19160, AT4G19860, AT4G21630, AT4G22420, AT4G22430, AT4G23432, AT4G23760, AT4G24275, AT4G25845, AT4G26255, AT4G26650, AT4G33740, AT4G34910, AT4G35690, AT4G35785, AT4G35985, AT4G35987, AT4G37280, AT4G39270, AT4G39404, AT4G39720, AT5G01300, AT5G02230,
AT5G02330, AT5G02930, AT5G05598, AT5G05600, AT5G06800, AT5G07410, AT5G10770, AT5G15700, AT5G15710, AT5G20110, AT5G26290, AT5G27330, AT5G27340, AT5G27850, AT5G28300, AT5G35570, AT5G35732, AT5G39480, AT5G39970, AT5G41350, AT5G44572, AT5G45210, AT5G45275, AT5G45790, AT5G47060,
AT5G47890, AT5G47940, AT5G52150, AT5G53730, AT5G54200, AT5G54360, AT5G56530, AT5G58900, AT5G60000, AT5G60010, AT5G61240, AT5G62780, AT5G63410, AT5G65880, ATI1, BEL1, BGAL5, BGLU18, BIP3, BRL2, CAF1a, CAT8, CCR1, CCS52A2, CIP7,
CIPK9, ckl12, CKX7, CLE12, COPT3, CPC, CRA1, CRCK3, CYP86A7, CYP89A7, CYT1, DGD2, DGK3, DND1, EDS5, EMB140, emb2410, EMB3135, ERF53, ERF8, ESE2, EXO70H5, EXP3, FIP1, FLA1,
G18F, GA2OX8, GDI2, GGPS3, GLP5, GLYR1, GME, GSL03, GTG1, HB22, HDG11, HOL1, ICK5, JAL34, KOB1, KRP2, LACS6, LAG1, LBD9, LCR38, LDOX, LINC3, LOX5, LUP5, MAN1,
MDP40, MIF1, MO1, MT2A, MYB28, NAC1, NADP-ME2, NAGS1, NEK2, NF-YC10, NFU3, NHX5, NST1, OFP15, ORP4B, PAO2, PAO4, PAP3, PARP1, PDC3, PFD5, PFK1, PGR5-LIKE A, PHT4;3, PLS,
PMD1, PSRP3/1, RALFL27, RBL1, RBOHB, RBP31, RNS1, RTFL12, SAY1, SCAMP3, SCAMP5, SCD1, SCPL11, SIP1A, sks16, SMG7, SNRK2.5, SOG1, SRF6, STI, SUMM2, SYP132, TBL3, TCP20, TIP3;1,
TIR1, TPS12, TRM11, TRM26, TUB1, UBP15, UBP9, UGD3, UMAMIT33, UMAMIT4, UMAMIT41, UMAMIT47, UPS5, VEP1, VHA-A1, VIM2, VPS60.2, VSP1, VSP2, VTC5, XDH2, XPB2, XTH7

Family: Homeobox
GEO sample: GSM1925373
